Set: establishment of epithelial cell polarity (GO:0090162)
Species: Danio rerio
Database: FishEnrichr library GO Biological Process GeneRIF
Set type: genes linked to the term through PubMed papers that mention both

Genes (9):
pard3ab, cldn5a, hmx1, epha6, epha4b, pard6gb, cd164, mmp14a, vangl2
